Organism: Drosophila melanogaster
Source: FlyBase gene groups

Members (2):
- CG5731 (uncharacterized protein)
- CG7997 (uncharacterized protein)

Gene group: Alpha-galactosidases (GH27)
Identifier: FBgg0000863
Parent terms: subgroup of O-glycosyl hydrolases (OGH)
